MDM2
Homo sapiens, Enrichr library BioPlex 2017

Set type: proteins that physically interact with the named protein or belong to its complex
Resource: http://bioplex.hms.harvard.edu/

Genes (23):
BMAL2, ZNF550, TP53, ZNF274, H2BC11, RPL37A, RPS7, ZNF764, XAGE1A, RPL15, CLPB, PPAN, RPL10A, SURF2, PPARD, RPS11, TSPYL6, YAF2, MAK16, SIRT6, MDM4, CMSS1, PDGFB
